microRNA set: positive regulation of cytoplasmic mRNA processing body assembly (GO:0010606)
Species: Mus musculus
Database: miEAA, GO Annotations indirect mature

microRNAs (10):
- mmu-miR-324-3p
- mmu-miR-149-5p
- mmu-miR-758-3p
- mmu-miR-24-3p
- mmu-miR-124-3p
- mmu-miR-17-5p
- mmu-miR-340-5p
- mmu-miR-362-5p
- mmu-miR-15a-5p
- mmu-miR-19b-3p
